Disease: cryptosporidiosis
Species: Rattus norvegicus
Database: Rat Genome Database disease ontology annotations
Description: A coccidiosis that involves a parasitic protozoan infection of the intestine of humans and a wide range of animals caused by Cryptosporidium species, through contaminated water and food, The symptoms include watery diarrhea, dehydration, weight loss, abdominal pain, fever, nausea and vomiting. Cryptosporidium infections have also been found in other digestive tract organs, the lungs, and conjunctiva. Immunocompromised persons are at greater risk of developing the infection.
Identifier: DOID:1733
Synonyms: cryptosporidial gastroenteritis; cryptosporidioses; infection by Cryptosporidium; intestinal cryptosporidiosis
Parent terms: is a coccidiosis; is a Parasitic Intestinal Diseases; is a Protozoan Infections, Animal
Evidence codes: ISO sequence orthology

Genes annotated directly (2):
- Mir21 (microRNA 21): ISO PMID:25838265
- Mbl2 (mannose binding lectin 2): susceptibility, ISO PMID:19827946
